Phenotype: abnormal middle cerebral artery origin
Species: Mus musculus
Database: Mouse Genome Informatics, Mammalian Phenotype annotations of single-gene genotypes
Description: any anomaly in the position from which the middle cerebral artery arises
Identifier: MP:0020488
Synonyms: abnormal MCA origin
Parent terms: is a abnormal middle cerebral artery morphology

Genes whose perturbation gives this phenotype (1):
- Gas2l2 (growth arrest-specific 2 like 2): Gas2l2<tm1a(KOMP)Wtsi>/Gas2l2<tm1a(KOMP)Wtsi>
